Organism: Homo sapiens
Source: Human Phenotype Ontology gene annotations

Genes with this phenotype in their diseases (1):
- CFAP418 (cilia and flagella associated protein 418): cone-rod dystrophy 16 (OMIM:614500)

Phenotype: Beaten bronze macular sheen
An irregular grayish appearance of the macula, which is said to resemble beaten bronze or hammered metal.
Identifier: HP:0025147
Synonyms: Beaten metal macular appearance; Beaten-bronze macular appearance; Beaten-bronze macular sheen
Parent terms: is a Abnormal macular pigmentation
